Prpmp5
Mus musculus, miEAA, miRTarBase mature

microRNAs (4):
mmu-miR-495-3p mmu-miR-1192 mmu-miR-412-3p mmu-miR-1983
